Organism: Homo sapiens
Source: miEAA, miRBase Seed family mature

microRNAs (1):
- hsa-miR-7848-3p

microRNA set: UACCCUC
